# QR.pp

Organism: Caenorhabditis elegans
Source: WormBase anatomy annotations

post-embryonic cell of pedigree QR.pp

Genes expressed here (6):
- pig-1 (Maternal embryonic leucine zipper kinase): WBPaper00027680
- mig-2 (Ras-related C3 botulinum toxin substrate 1;Signal recognition particle protein): WBPaper00002878
- unc-40 (Netrin receptor unc-40): WBPaper00002571
- toe-2 (Target of ERK kinase mpk-1): WBPaper00045422
- egl-46 (Transcription factor egl-46): WBPaper00004624
- cam-1 (Tyrosine-protein kinase receptor cam-1): WBPaper00003653

Identifier: WBbt:0007283
Parent terms: is a apoptotic cell; is a post-embryonic cell
